Organism: Bos taurus
Source: Gene Ontology annotations
Aspect: biological process
Evidence codes: IEA electronic annotation; ISS sequence or structural similarity

Genes annotated directly (1):
- ZNF639 (zinc finger protein 639): involved in, ISS; IEA

Genes annotated directly: involved in, IEA (11):
CCNT1 CDK9 CTDP1 EP300 JUN LEF1 RRP1B SMARCA4 SMARCB1 SNW1 SP1

GO term: host-mediated activation of viral transcription
A process in which a host organism initiates, promotes, or enhances the normal execution of viral transcription, the synthesis of either RNA on a template of DNA or DNA on a template of RNA.
Identifier: GO:0043923
Synonyms: positive regulation by host of viral transcription; positive regulation of viral transcription by host
Parent terms: is a host-mediated perturbation of viral transcription; is a host-mediated activation of viral process
